# response to psychosocial stress

Organism: Rattus norvegicus
Source: Gene Ontology annotations
Aspect: biological process
Evidence codes: IDA direct assay; IEP expression pattern; ISO sequence orthology

Any process that results in a change in state or activity of a cell or an organism (in terms of movement, secretion, enzyme production, gene expression, etc.) as a result of exposure to aversive or demanding psychological and social conditions that tax or exceed the behavioral resources of the organism.

Genes annotated directly (6):
- Mir223 (microRNA 223): involved in, IEP PMID:31339402
- Glp1r (glucagon-like peptide 1 receptor): involved in, ISO
- Prkcg (protein kinase C, gamma): involved in, IDA PMID:9287082
- Camk2b (calcium/calmodulin-dependent protein kinase II beta): involved in, IEP PMID:23313435
- Hsf1 (heat shock transcription factor 1): involved in, IEP PMID:22922217
- Gria1 (glutamate ionotropic receptor AMPA type subunit 1): involved in, IEP PMID:32594591

Identifier: GO:1990911
Parent terms: is a multicellular organismal response to stress
